Organism: Xenopus laevis
Source: Alliance of Genome Resources disease annotations
Evidence codes: IEA electronic annotation

Associated genes (2):
- crym.S (crystallin mu S homeolog): implicated via orthology, IEA based on CRYM (Hsa)
- crym.L (crystallin mu L homeolog): implicated via orthology, IEA based on CRYM (Hsa)

Disease: autosomal dominant nonsyndromic deafness 40
An autosomal dominant nonsyndromic deafness that has material basis in mutation in the CRYM gene on chromosome 16p12.
Identifier: DOID:0110566
Synonyms: autosomal dominant deafness 40; AUTOSOMAL DOMINANT NONSYNDROMIC HEARING LOSS 40; DFNA40
Parent terms: is a autosomal dominant nonsyndromic deafness
